SNU1105-central nervous system
Homo sapiens, Enrichr library Achilles fitness

Set type: genes whose shRNA knockdown changes the fitness of a cancer cell line more than in other lines
Resource: http://www.broadinstitute.org/achilles

Fitness increased (163):
ACADL ACR ACSL3 ACTB ACTR6 AGAP2 ALDOA ANKRD17 ANXA4 AP2M1 AP2S1 ATP5MF-PTCD1 ATP6V0C AXL BCHE BCR CAD CAPN11 CBFA2T3 CBLL1 CCNL1 CDC14C CDC40 CHI3L2 CNTFR
CRLF3 CWC15 DHX38 DHX9 DNAH5 EEF2 EGFR EIF2S2 ELL ESM1 FBXW2 FDPS FKBP9 FKBP9P1 FOXA1 FOXD3 GFUS GNA14 GNG7 GPN3 GPR143 GRIN3A H2AC6 HERC1 HES4
HIPK1 HNF4G HNRNPM HNRNPU HSDL2 HSF1 HTR2B KAT2B KCNK10 KDM4A KISS1R KMT2A KRT1 KRT13 KRT17 LAD1 LDHB LGR6 LILRP2 LSM2 LSM3 LSM4 MAX MED14 MICU1
MRPL38 MS4A2 MXD4 MXI1 MYBBP1A NCBP2 NCOA2 NEDD8 NFATC3 NLK NUMBL NUP205 NUP93 OR52L1 PAQR6 PARP10 PCDHA10 PCDHA2 PCDHA6 PCDHGA5 PHACTR1 PLA2G7 PLS3 PLXNA3 PMPCB
PNPT1 POFUT1 POLR2C POLR2E PPP2R2D PPP4C PRDM10 PRPF38B PRPF6 PSMA2 PSMC4 PSMC5 PSMD11 PSMD2 PSMD7 PTPRF PUF60 RABEP1 RBM8A REXO2 RICTOR RNF138 RPA3 RPGRIP1 RPL23AP64
RPL5 RPS25 RUVBL2 SEC22C SELE SEM1 SEPTIN3 SF3A1 SFPQ SLC10A4 SLC26A6 SLC6A20 SMC1A SMU1 SNRPC SPINK2 SRP19 SRRT SRSF3 SSRP1 ST7 STAT6 SUPT16H SUPT6H TAF8
TCEA3 TMEM94 TOMM40 TTLL1 VCP WDR90 WNT9B XIAP YEATS4 ZC3H18 ZMYM1 ZNF234 ZNF433

Fitness decreased (71):
GLP1R ENTPD3 CCR7 XCL1 SEMA5A ADRB2 GBA2 GIT2 CENPU SLC12A5 SLC16A5 SYT9 AMPD3 ARL1 ARHGAP24 ASF1B CLCA4 CPA4 CNGA3 XCL2 NPTN SLC39A12 HLA-DQA1 ARID1B GVINP1
GTPBP3 CHRNG FBXL2 ZZEF1 TBX3 PCDHGA2 ITGA4 ICAM4 MLC1 UMODL1 FGD1 SLC25A40 CALML5 ITGA2B DPF2 SDS IL1R1 COG2 ME2 BCAT1 MYBL1 KLRB1 TRPM1 CNNM4 NODAL
MYF6 LMNA CYP2C9 GAB1 PRKAR1A ITGAV ERCC6 AP4S1 CYP4A22 SNTB1 KCNA6 LYPLA1 TRIM27 CHRNB2 IL7R SNTB2 FZD3 ZNF514 B3GNT5 NDUFB4 HTRA4
